Organism: Homo sapiens
Source: Harmonizome dataset PFOCR Pathway Figure Associations 2024
Set type: pathway
Association: protein-pathway associations extracted from figures in published literature
Measurement: association by literature curation

Genes (7):
- AHR (aryl hydrocarbon receptor)
- ARNT (aryl hydrocarbon receptor nuclear translocator)
- FOS (Fos proto-oncogene, AP-1 transcription factor subunit)
- LTBP1 (latent transforming growth factor beta binding protein 1)
- MMP1 (matrix metallopeptidase 1)
- PLG (plasminogen)
- SP1 (Sp1 transcription factor)

Set: PMC2699768__F3
Aryl hydrocarbon receptor (AhR) pathway as a regulatory pathway for cell adhesion and matrix metabolism (Pathway Figure Optical Character Recognition, )
Study: PMC2699768
Link: https://pfocr.wikipathways.org/figures/PMC2699768__F3.html
